LMTK2 (lemur tail kinase 2)
Homo sapiens, KEA3, ARCHS4.coexp library

Content: genes co-expressed with the kinase across public RNA-seq samples

Co-expressed genes (300):
ABCA2, ABR, ACACA, ADAM11, ADAM22, ADCY1, ADGRB2, ADGRL1, AFF4, AGAP1, AK5, AKAP11, ANK2, APP, ARF3, ARFGEF3, ARHGAP32, ARHGAP35, ARHGEF11, ARHGEF12, ARHGEF4, ASPNAT, ATN1, ATP13A2, ATP1A1,
ATP1A3, ATP2A2, ATP2B2, ATP2B3, ATP6V0A1, ATP8A1, ATP9A, ATRNL1, ATXN7L3, B3GAT1, BCL2L2, BLTP1, BLTP2, BRSK1, BSN, CA11, CADM3, CALM1, CALM3, CAMK2A, CAMK2B, CAMKK1, CAMKK2, CDC42BPB, CDK5R2,
CELSR2, CELSR3, CEND1, CEP170B, CHD5, CHRM1, CIT, CLCN4, CLSTN1, CLSTN3, CLTC, CLUH, CMTM4, CNTN1, CNTNAP1, COBL, CPLX1, CPLX2, DAB2IP, DDN, DIRAS1, DIRAS2, DLG2, DLG4, DLGAP1,
DNAJB2, DNAJC5, DNAJC6, DNM1, DOCK3, DUSP8, DYNC1H1, DYNLL2, ECPAS, EEF1A2, ELFN2, EPB41L1, FAIM2, FAM131B, FAM163B, FAM168A, FAM168B, FBXL16, FBXL19, FBXO41, FOXK1, FRMPD4, GABBR1, GABRD, GALNT17,
GAS7, GCN1, GDI1, GIT1, GNAO1, GNB1, GPR158, GRIN1, GRIN2A, GRIN2B, GRM5, GTF3C1, HCN2, HECTD4, HERC2, HIPK2, HIVEP2, HPCAL4, HSPA12A, HUWE1, IDS, INTS1, IQSEC1, IQSEC2, IQSEC3,
ITPR3, JPH4, KALRN, KBTBD11, KCNA1, KCNA2, KCNJ4, KCNJ9, KCNQ2, KCNS1, KCNT1, KDM5C, KIAA0513, KIAA1549L, KIAA1671, KIF1A, KIF1B, KIF3C, KIF5A, KLC2, KMT2D, KNDC1, LARP1, LGI3, LMTK3,
LONRF2, LYNX1, MAP1A, MAP3K10, MAP3K9, MAP7, MAPK8IP1, MAPK8IP2, MAPK8IP3, MAPRE3, MARK2, MCF2L, MEGF8, MGAT5B, MICAL3, MINK1, MPRIP, MTOR, MTSS2, MTURN, MYH14, MYO5A, NACC2, NAPB, NCDN,
NCKAP1, NCS1, NDRG4, NEURL4, NFE2L1, NGEF, NPTX1, NRXN2, NUMA1, NYAP1, OLFM1, PACSIN1, PAFAH1B1, PCDH1, PCNX3, PDPK1, PDZD4, PHF24, PHYHIP, PI4KA, PIP4K2B, PITPNM3, PKD1, PKD1P1, PKP4,
PLCB1, PLEKHA6, PNMA8B, PPFIA3, PPFIA4, PPP2R2C, PPP3R1, PREPL, PRKAR1B, PRKCZ, PRPF8, PRR12, PRRC2A, PRRC2B, PSD, PSD3, PTPRN2, RAB11FIP4, RAB3A, RAB6B, RAP1GAP, RAP1GAP2, RAPGEF4, RAPGEF5, RASGRF1,
RASGRF2, RBFOX1, RIMS3, RIMS4, RPH3A, RUNDC3A, SBF1, SCAF1, SCAMP5, SCN8A, SCRN1, SEC16A, SEZ6L2, SH3GL2, SHC3, SKI, SLC17A7, SLC25A23, SLC47A1P1, SLC6A17, SLC8A2, SMIM10L2A, SMURF1, SNAP25, SNAP91,
SNCB, SNPH, SORT1, SOWAHA, SPTAN1, SPTBN1, SPTBN2, SPTBN4, SREBF2, SRRM2, ST8SIA3, STX1A, STX1B, STXBP1, SULT4A1, SV2A, SV2B, SYN1, SYN2, SYNGAP1, SYNGR1, SYP, SYT7, TAOK2, TCF20,
TEF, THRA, TJP1, TMEM151B, TMOD2, TNPO2, TOM1L2, TPPP, TRIO, TRRAP, TTBK1, UBR3, UBR4, ULK1, UNC13A, UNC5A, UPF1, VPS13D, WDFY3, WNK1, WNK2, YWHAG, ZC3H7B, ZER1, ZNF664
